# Dandy-Walker syndrome

Organism: Caenorhabditis elegans
Source: Alliance of Genome Resources disease annotations
Evidence codes: IEA electronic annotation

A cerebellar disease that is characterized by hypoplasia and upward rotation of the cerebellar vermis and cystic dilation of the fourth ventricle.

Associated genes (1):
- ref-2 (Zinc finger transcription factor ref-2): implicated via orthology, IEA based on ZIC1 (Hsa), Zic1 (Mmu), Zic4 (Mmu)

Further genes annotated to more specific terms (7):
- aps-1 (AP complex subunit sigma)
- dhp-1 (Dihydropyrimidinase 1)
- dhp-2 (Dihydropyrimidinase 2)
- F26G1.1 (VPS35 endosomal protein sorting factor-like)
- R08E3.3 (CCDC22 N-terminal domain-containing protein)
- unc-33 (Amidohydrolase-related domain-containing protein;Protein unc-33)
- wshc-5 (WASH complex subunit strumpellin)

Identifier: DOID:2785
Synonyms: atresia of foramina of Magendie and Luschka; Dandy-Walker complex; Dandy-Walker deformities; Dandy-Walker deformity; DWS; familial Dandy-Walker syndrome
Parent terms: is a hydrocephalus; is a syndrome; is a cerebellar disease; is a Nervous System Malformations
Child terms with annotated genes: Ritscher-Schinzel syndrome (6); syndromic X-linked intellectual disability 5 (1)
